# D-aminoacyl-tRNA deacylase activity

Organism: Drosophila melanogaster
Source: Gene Ontology annotations
Aspect: molecular function
Evidence codes: EXP inferred from experiment; IEA electronic annotation

Catalysis of the reaction: a D-aminoacyl-tRNA + H2O = a D-alpha-amino acid + a tRNA + H+.  Removal of a D-amino acid from a charged tRNA.

Genes annotated directly (1):
- Dtd (D-aminoacyl-tRNA deacylase): enables, EXP PMID:28362257; IEA

Identifier: GO:0051499
Parent terms: is a aminoacyl-tRNA deacylase activity
Child terms with annotated genes: D-tyrosyl-tRNA(Tyr) deacylase activity (1)
